# mitotic chromosome fragmentation upon segregation

Organism: Schizosaccharomyces pombe
Source: PomBase single-locus phenotype annotations

A chromosome segregation phenotype in which chromosomes are broken during mitotic chromosome segregation.

Genes whose perturbation gives this phenotype (6):
- cam1 (calmodulin): cam1-E14 (amino_acid_mutation, Not assayed or wild type, microscopy) PMID:9264467
- dam1 (DASH complex subunit Dam1): dam1delta (deletion, microscopy) PMID:16079915
- hus5 (small ubiquitin-like modifier-conjugating enzyme Hus5): hus5.62 (amino_acid_mutation, Not assayed or wild type, microscopy) PMID:9092625
- pht1 (histone H2A.Z-like protein Pht1): pht1delta (deletion, microscopy) PMID:19915592
- rad31 (E1 ubiquitin-activating protein Rad31): rad31delta (deletion, microscopy) PMID:9092625; rad31-1 (unknown, Not assayed or wild type, microscopy) PMID:9092625
- wip1 (CENP-W family protein Wip1): wip1delta (deletion, microscopy) PMID:21270388

Identifier: FYPO:0000283
Synonyms: chromosome fragmentation upon mitotic chromosome segregation; chromosome fragmentation upon segregation during mitosis; chromosome fragmentation upon segregation during mitotic cell cycle; chromosome fragmentation upon segregation during vegetative growth; chromosome segregation defects, chromosome fragmentation; fragmented mitotic chromosomes upon segregation
Parent terms: is a abnormal mitotic sister chromatid segregation; is a abnormal chromosome morphology during vegetative growth
